'de novo' CTP biosynthetic process
Bos taurus, Gene Ontology annotations

The chemical reactions and pathways resulting in the formation of cytidine 5'-triphosphate (CTP) from simpler components.

Identifier: GO:0044210
Synonyms: 'de novo' cytidine 5'-triphosphate biosynthetic process
Parent terms: is a CTP biosynthetic process
Aspect: biological process
Evidence codes: IEA electronic annotation

Genes annotated directly (3):
- CTPS1 (CTP synthase 1): involved in, IEA
- CTPS2 (CTP synthase 2): involved in, IEA
- DHODH (dihydroorotate dehydrogenase (quinone)): involved in, IEA
